Organism: Rattus norvegicus
Source: Alliance of Genome Resources disease annotations
Evidence codes: IEA electronic annotation

Associated genes (1):
- Gnb3 (G protein subunit beta 3): implicated via orthology, IEA based on GNB3 (Hsa)

Disease: congenital stationary night blindness 1H
A congenital stationary night blindness characterized by autosomal recessive inheritance that has material basis in homozygous or compound heterozygous mutation in the GNB3 gene on chromosome 12p13.
Identifier: DOID:0110866
Synonyms: congenital stationary night blindness type 1H; CSNB1H
Parent terms: is a congenital stationary night blindness; is a autosomal recessive disease
